microRNA set: GO0051428 peptide hormone receptor binding
Species: Mus musculus
Database: miEAA, miRWalk GO mature

microRNAs (8):
mmu-miR-149-5p mmu-miR-17-5p mmu-miR-181a-5p mmu-miR-1a-3p mmu-miR-301b-3p mmu-miR-375-3p mmu-miR-425-5p mmu-miR-541-5p
